IMP3
Homo sapiens, miEAA, miRTarBase mature

microRNAs (22):
- hsa-miR-1304-5p
- hsa-miR-26b-5p
- hsa-miR-3163
- hsa-miR-340-5p
- hsa-miR-34a-5p
- hsa-miR-4328
- hsa-miR-5008-5p
- hsa-miR-548ac
- hsa-miR-548ae-3p
- hsa-miR-548ah-3p
- hsa-miR-548aj-3p
- hsa-miR-548am-3p
- hsa-miR-548aq-3p
- hsa-miR-548bb-3p
- hsa-miR-548d-3p
- hsa-miR-548h-3p
- hsa-miR-548j-3p
- hsa-miR-548x-3p
- hsa-miR-548z
- hsa-miR-5582-3p
- hsa-miR-6089
- hsa-miR-6765-5p
